connexin complex
Mus musculus, miEAA, miRPathDB GO Cellular component mature

microRNAs (10):
- mmu-miR-153-3p
- mmu-miR-1843a-5p
- mmu-miR-186-5p
- mmu-miR-28a-5p
- mmu-miR-3058-5p
- mmu-miR-3076-5p
- mmu-miR-3109-3p
- mmu-miR-324-5p
- mmu-miR-5128
- mmu-miR-708-5p
